Relations of Homo sapiens SOX2 in curated interaction databases, through Pathway Commons (part 1 of 2)

SOX2 interacts with A1BG (BioGRID) [PMID 34732716]; A2M (BioGRID) [PMID 34732716]; A2ML1 (BioGRID) [PMID 34732716]; ABCC2 (BioGRID) [PMID 34732716]; ABCD3 (BioGRID) [PMID 34732716]; ABCE1 (BioGRID) [PMID 34732716]; ABHD16A (IntAct) [PMID 34591642]; ABLIM3 (BioGRID) [PMID 34732716]; ACAT1 (BioGRID) [PMID 34732716]; ACAT2 (BioGRID) [PMID 34732716]; ACER1 (BioGRID) [PMID 34732716]; ACSL3 (BioGRID) [PMID 34732716]; ACTBL2 (BioGRID) [PMID 21280222]; ACTL6A (BioGRID) [PMID 21532573]; ACTN4 (BioGRID) [PMID 21280222]; ACTR10 (BioGRID) [PMID 34732716]; ACTR1A (BioGRID) [PMID 34732716]; ACTR3 (BioGRID) [PMID 21280222]; ADAR (BioGRID) [PMID 34732716]; ADH7 (BioGRID) [PMID 34732716]; ADNP (BioGRID) [PMID 28794006]; AGO1 (BioGRID) [PMID 34732716]; AGO2 (BioGRID) [PMID 34732716]; AGT (BioGRID) [PMID 34732716]; AHCY (BioGRID) [PMID 34732716].
SOX2 interacts with AHCYL1 (IntAct/BioGRID) [PMID 21280222, 23667531]; AHDC1 (BioGRID) [PMID 34732716]; AHSG (BioGRID) [PMID 34732716]; AIFM1 (BioGRID) [PMID 34732716]; AIMP1 (BioGRID) [PMID 34732716]; AKAP11 (IntAct/BioGRID) [PMID 23667531]; AKAP8L (BioGRID) [PMID 34732716]; AKR1A1 (BioGRID) [PMID 34732716]; AKR1B10 (BioGRID) [PMID 34732716]; AKT1 (BioGRID) [PMID 26498353, 30894683]; ALDH2 (BioGRID) [PMID 34732716]; ALDH9A1 (BioGRID) [PMID 34732716]; ALOX12B (BioGRID) [PMID 34732716]; ALX4 (IntAct/BioGRID) [PMID 20211142]; ALYREF (BioGRID) [PMID 34732716]; AMOTL2 (IntAct/BioGRID) [PMID 23667531]; ANAPC1 (IntAct/BioGRID) [PMID 23667531]; ANAPC2 (IntAct/BioGRID) [PMID 23667531]; ANAPC4 (IntAct/BioGRID) [PMID 23667531]; ANAPC5 (IntAct/BioGRID) [PMID 23667531]; ANAPC7 (IntAct/BioGRID) [PMID 23667531]; ANKHD1 (BioGRID) [PMID 34732716]; ANKRD17 (BioGRID) [PMID 34732716]; ANKRD26 (BioGRID) [PMID 34732716]; ANP32A (IntAct/BioGRID) [PMID 23667531].
SOX2 interacts with ANP32B (IntAct/BioGRID) [PMID 23667531]; ANP32E (IntAct/BioGRID) [PMID 23667531]; ANXA1 (BioGRID) [PMID 26186194, 34732716]; ANXA2 (BioGRID) [PMID 21280222]; ANXA4 (BioGRID) [PMID 34732716]; ANXA5 (BioGRID) [PMID 34732716]; ANXA7 (BioGRID) [PMID 34732716]; ANXA8 (BioGRID) [PMID 34732716]; ANXA9 (BioGRID) [PMID 34732716]; AP2M1 (BioGRID) [PMID 34732716]; APOA1 (BioGRID) [PMID 34732716]; APOA4 (BioGRID) [PMID 34732716]; ARF3 (BioGRID) [PMID 21280222]; ARF4 (BioGRID) [PMID 21280222]; ARHGAP1 (IntAct/BioGRID) [PMID 23667531]; ARHGAP21 (BioGRID) [PMID 34732716]; ARHGAP26 (BioGRID) [PMID 34732716]; ARHGDIA (BioGRID) [PMID 34732716]; ARHGEF40 (BioGRID) [PMID 34732716]; ARID1A (IntAct/BioGRID) [PMID 21532573, 23667531, 28794006, 34591642, 35140242]; ARID1B (IntAct/BioGRID) [PMID 28794006, 35140242]; ARID2 (IntAct/BioGRID) [PMID 35140242]; ARID3A (IntAct/BioGRID) [PMID 23667531, 28794006, 35140242]; ARID3B (IntAct/BioGRID) [PMID 23667531, 28794006, 35140242]; ARID4B (IntAct/BioGRID) [PMID 35140242].
SOX2 interacts with ARID5B (IntAct/BioGRID) [PMID 23667531]; ARMC8 (IntAct/BioGRID) [PMID 23667531]; ARNT (IntAct/BioGRID) [PMID 35140242]; ARPC1A (BioGRID) [PMID 21280222]; ARPC2 (BioGRID) [PMID 21280222]; ARPC4 (BioGRID) [PMID 21280222]; ARPC5 (BioGRID) [PMID 21280222]; ARPC5L (BioGRID) [PMID 21280222]; ARPIN (BioGRID) [PMID 26186194]; ASCC3 (IntAct/BioGRID) [PMID 23667531]; ASH2L (IntAct/BioGRID) [PMID 30089852, 35140242]; ASPH (BioGRID) [PMID 34732716]; ASPRV1 (BioGRID) [PMID 34732716]; ATAD3A (IntAct/BioGRID) [PMID 34732716, 35140242]; ATAD3B (BioGRID) [PMID 34732716]; ATAD5 (IntAct/BioGRID) [PMID 35140242]; ATF1 (BioGRID) [PMID 21280222]; ATF4 (BioGRID) [PMID 29601799]; ATF6 (BioGRID) [PMID 29601799]; ATP5F1A (IntAct/BioGRID) [PMID 23667531]; ATP5F1B (BioGRID) [PMID 34732716]; ATP5F1C (BioGRID) [PMID 34732716]; ATP5MK (BioGRID) [PMID 34732716]; ATP6V1A (BioGRID) [PMID 34732716]; ATP6V1B1 (BioGRID) [PMID 34732716].
SOX2 interacts with ATP6V1B2 (BioGRID) [PMID 34732716]; ATP6V1E1 (BioGRID) [PMID 34732716]; ATP6V1H (BioGRID) [PMID 34732716]; ATXN1 (IntAct/BioGRID) [PMID 35140242]; ATXN1L (IntAct/BioGRID) [PMID 35140242]; ATXN2L (BioGRID) [PMID 21280222]; ATXN3 (BioGRID) [PMID 34732716]; AZGP1 (BioGRID) [PMID 34732716]; BACH1 (BioGRID) [PMID 30891497]; BAG2 (IntAct/BioGRID) [PMID 23667531, 34732716]; BAG3 (IntAct/BioGRID) [PMID 23667531]; BAG5 (IntAct/BioGRID) [PMID 23667531]; BANF1 (IntAct/BioGRID) [PMID 35140242]; BAZ1B (IntAct/BioGRID) [PMID 35140242]; BAZ2B (IntAct/BioGRID) [PMID 23667531]; BCAS2 (BioGRID) [PMID 34732716]; BCDIN3D (BioGRID) [PMID 34732716]; BCL7A (IntAct/BioGRID) [PMID 35140242]; BCL7B (IntAct/BioGRID) [PMID 35140242]; BCL7C (IntAct/BioGRID) [PMID 35140242]; BCL9 (IntAct/BioGRID) [PMID 28794006, 35140242]; BCL9L (IntAct/BioGRID) [PMID 35140242]; BCLAF1 (BioGRID) [PMID 21280222]; BCOR (IntAct/BioGRID) [PMID 28794006, 35140242]; BDH1 (BioGRID) [PMID 34732716].
SOX2 interacts with BLVRB (BioGRID) [PMID 34732716]; BMI1 (IntAct/BioGRID) [PMID 23667531]; BOD1L1 (IntAct/BioGRID) [PMID 23667531]; BPTF (BioGRID) [PMID 28794006]; BRCA2 (IntAct) [PMID 34591642]; BRD7 (IntAct/BioGRID) [PMID 35140242]; BRD8 (IntAct/BioGRID) [PMID 23667531]; BRIX1 (IntAct/BioGRID) [PMID 23667531]; BRMS1L (IntAct/BioGRID) [PMID 35140242]; BRSK1 (BioGRID) [PMID 34732716]; BTNL2 (BioGRID) [PMID 34732716]; C1QBP (IntAct/BioGRID) [PMID 23667531]; C1orf50 (BioGRID) [PMID 34732716]; C2CD3 (BioGRID) [PMID 34732716]; C3 (BioGRID) [PMID 34732716]; C4A (BioGRID) [PMID 34732716]; C5 (BioGRID) [PMID 34732716]; C7orf50 (IntAct/BioGRID) [PMID 34732716, 35140242]; CA9 (IntAct) [PMID 34591642]; CAD (IntAct) [PMID 23667531]; CALR (IntAct/BioGRID) [PMID 23667531]; CAND1 (BioGRID) [PMID 30442713]; CANX (BioGRID) [PMID 34732716]; CAP1 (BioGRID) [PMID 34732716]; CAPG (BioGRID) [PMID 34732716].
SOX2 interacts with CAPN1 (BioGRID) [PMID 34732716]; CAPN2 (IntAct/BioGRID) [PMID 23667531]; CAPRIN1 (BioGRID) [PMID 21280222]; CAPZA1 (BioGRID) [PMID 21280222]; CAPZB (BioGRID) [PMID 21280222]; CASP8 (IntAct/BioGRID) [PMID 25640309]; CAT (BioGRID) [PMID 34732716]; CBR1 (BioGRID) [PMID 34732716]; CBX1 (BioGRID) [PMID 31077711]; CBX2 (IntAct/BioGRID) [PMID 23667531]; CBX4 (IntAct/BioGRID) [PMID 23667531]; CCAR2 (IntAct/BioGRID) [PMID 21532573, 23667531, 35140242]; CCDC170 (BioGRID) [PMID 34732716]; CCDC85B (BioGRID) [PMID 34732716]; CCDC9B (BioGRID) [PMID 34732716]; CCN1 (IntAct/BioGRID) [PMID 23667531]; CCN2 (BioGRID) [PMID 34732716]; CCNK (BioGRID) [PMID 34732716]; CCNT1 (IntAct/BioGRID) [PMID 23667531]; CCS (BioGRID) [PMID 34732716]; CCT2 (BioGRID) [PMID 34732716]; CCT3 (BioGRID) [PMID 21280222, 34732716]; CCT4 (BioGRID) [PMID 34732716]; CCT5 (BioGRID) [PMID 34732716]; CCT6A (BioGRID) [PMID 34732716].
SOX2 interacts with CCT7 (BioGRID) [PMID 34732716]; CCT8 (BioGRID) [PMID 34732716]; CD58 (BioGRID) [PMID 34732716]; CD59 (BioGRID) [PMID 21280222]; CDC23 (IntAct/BioGRID) [PMID 23667531]; CDC26 (IntAct/BioGRID) [PMID 23667531]; CDC42BPA (BioGRID) [PMID 34732716]; CDC73 (IntAct/BioGRID) [PMID 23667531]; CDK1 (IntAct/BioGRID) [PMID 23667531, 30297536]; CDK11A (IntAct/BioGRID) [PMID 23667531]; CDK12 (BioGRID) [PMID 28794006]; CDK4 (BioGRID) [PMID 28794006]; CDX1 (BioGRID) [PMID 15143193]; CEBPB (BioGRID) [PMID 21280222]; CEBPD (BioGRID) [PMID 29601799]; CELSR1 (BioGRID) [PMID 34732716]; CEP170 (BioGRID) [PMID 34732716]; CEP170P1 (BioGRID) [PMID 34732716]; CEPT1 (BioGRID) [PMID 34732716]; CFB (BioGRID) [PMID 34732716]; CFL1 (BioGRID) [PMID 21280222]; CHAF1B (IntAct/BioGRID) [PMID 23667531]; CHD3 (IntAct/BioGRID) [PMID 23667531, 28794006, 34732716]; CHD4 (BioGRID) [PMID 21532573]; CHD6 (IntAct/BioGRID) [PMID 23667531].
SOX2 interacts with CHD7 (IntAct/BioGRID) [PMID 21532573, 23667531, 28794006, 35140242]; CHD8 (IntAct/BioGRID) [PMID 23667531]; CHD9 (IntAct/BioGRID) [PMID 23667531]; CHMP4A (BioGRID) [PMID 33961781]; CHMP4B (IntAct/BioGRID) [PMID 35140242]; CHPF (BioGRID) [PMID 34732716]; CHRNB2 (BioGRID) [PMID 34732716]; CHTOP (BioGRID) [PMID 34732716]; CIC (IntAct/BioGRID) [PMID 28794006, 35140242]; CIT (BioGRID) [PMID 34732716]; CKAP2 (BioGRID) [PMID 34732716]; CKAP2L (BioGRID) [PMID 34732716]; CKAP4 (BioGRID) [PMID 34732716]; CKAP5 (BioGRID) [PMID 34732716]; CKB (BioGRID) [PMID 34732716]; CKMT1A (BioGRID) [PMID 34732716]; CKMT1B (BioGRID) [PMID 34732716]; CLIC1 (BioGRID) [PMID 34732716]; CLOCK (IntAct/BioGRID) [PMID 23667531]; CLU (BioGRID) [PMID 34732716]; CMPK1 (BioGRID) [PMID 34732716]; CMSS1 (BioGRID) [PMID 34732716]; CNOT1 (BioGRID) [PMID 34732716]; CNOT3 (IntAct/BioGRID) [PMID 23667531]; CNP (IntAct/BioGRID) [PMID 23667531].
SOX2 interacts with CNTLN (BioGRID) [PMID 34732716]; COL11A1 (BioGRID) [PMID 34732716]; COL13A1 (BioGRID) [PMID 34732716]; COL6A1 (BioGRID) [PMID 21280222]; COL6A3 (BioGRID) [PMID 21280222]; COL8A1 (BioGRID) [PMID 34732716]; COMP (BioGRID) [PMID 34732716]; COP1 (BioGRID) [PMID 30405104]; COPA (BioGRID) [PMID 21280222]; COPE (BioGRID) [PMID 34732716]; COPS3 (IntAct/BioGRID) [PMID 23667531]; COPS7A (BioGRID) [PMID 30442713]; CORO1B (IntAct/BioGRID) [PMID 23667531]; CP (BioGRID) [PMID 34732716]; CPLANE1 (BioGRID) [PMID 34732716]; CPSF4 (BioGRID) [PMID 34732716]; CRABP2 (BioGRID) [PMID 34732716]; CRYAB (BioGRID) [PMID 34732716]; CSNK1A1 (BioGRID) [PMID 34732716]; CSNK2A2 (IntAct/BioGRID) [PMID 23667531]; CTBP1 (BioGRID) [PMID 21532573]; CTBP2 (BioGRID) [PMID 21532573]; CTCF (IntAct/BioGRID) [PMID 35140242]; CTNNB1 (IntAct/BioGRID) [PMID 23539445, 23667531, 34732716]; CTNND1 (IntAct/BioGRID) [PMID 23667531].
SOX2 interacts with CTR9 (IntAct/BioGRID) [PMID 23667531]; CTTN (BioGRID) [PMID 21280222]; CUL4A (BioGRID) [PMID 30405104, 30442713]; CUL4B (BioGRID) [PMID 30442713]; CUL7 (IntAct/BioGRID) [PMID 23667531]; CUL9 (IntAct/BioGRID) [PMID 23667531]; CUX1 (IntAct/BioGRID) [PMID 21532573, 23667531, 28794006, 34732716, 35140242]; CWC25 (BioGRID) [PMID 34732716]; CYB5A (BioGRID) [PMID 26186194]; CYTH1 (BioGRID) [PMID 34732716]; DACH1 (BioGRID) [PMID 28794006]; DAP3 (IntAct/BioGRID) [PMID 23667531, 34732716, 35140242]; DARS1 (BioGRID) [PMID 34732716]; DBN1 (IntAct/BioGRID) [PMID 35140242]; DCAF1 (IntAct/BioGRID) [PMID 23667531, 26186194]; DCAF5 (BioGRID) [PMID 30442713]; DCAF7 (IntAct/BioGRID) [PMID 35140242]; DCTN2 (BioGRID) [PMID 34732716]; DDAH2 (IntAct/BioGRID) [PMID 28514442, 33961781, 34732716]; DDB1 (BioGRID) [PMID 30405104, 30442713]; DDOST (BioGRID) [PMID 34732716]; DDX1 (BioGRID) [PMID 21280222]; DDX17 (BioGRID) [PMID 21280222]; DDX18 (BioGRID) [PMID 34732716]; DDX21 (BioGRID) [PMID 34732716].
SOX2 interacts with DDX24 (IntAct/BioGRID) [PMID 35140242]; DDX27 (IntAct/BioGRID) [PMID 34732716, 35140242]; DDX28 (BioGRID) [PMID 34732716]; DDX39A (IntAct/BioGRID) [PMID 23667531, 34732716]; DDX3X (BioGRID) [PMID 21280222]; DDX41 (BioGRID) [PMID 21280222]; DDX5 (BioGRID) [PMID 21280222]; DDX50 (IntAct/BioGRID) [PMID 35140242]; DDX52 (IntAct/BioGRID) [PMID 35140242]; DDX56 (IntAct/BioGRID) [PMID 34732716, 35140242]; DET1 (BioGRID) [PMID 30405104]; DGCR8 (BioGRID) [PMID 34732716]; DHX15 (BioGRID) [PMID 21280222]; DHX30 (IntAct/BioGRID) [PMID 21280222, 35140242]; DHX57 (BioGRID) [PMID 34732716]; DHX9 (BioGRID) [PMID 21280222]; DIMT1 (BioGRID) [PMID 34732716]; DLG5 (BioGRID) [PMID 34732716]; DLST (BioGRID) [PMID 34732716]; DMAP1 (BioGRID) [PMID 23884650]; DMKN (BioGRID) [PMID 34732716]; DNAJA1 (IntAct/BioGRID) [PMID 23667531, 34732716]; DNAJA2 (IntAct/BioGRID) [PMID 21532573, 23667531, 34732716]; DNAJB3 (BioGRID) [PMID 34732716]; DNAJB6 (IntAct/BioGRID) [PMID 23667531, 34732716].
SOX2 interacts with DNAJC13 (BioGRID) [PMID 34732716]; DNAJC16 (BioGRID) [PMID 34732716]; DNAJC9 (BioGRID) [PMID 34732716]; DNM1L (IntAct/BioGRID) [PMID 23667531]; DNTTIP1 (IntAct/BioGRID) [PMID 35140242]; DOCK7 (BioGRID) [PMID 21532573, 34732716]; DPF1 (IntAct/BioGRID) [PMID 35140242]; DPF2 (IntAct/BioGRID) [PMID 34591642, 35140242]; DPM1 (BioGRID) [PMID 34732716]; DSC2 (BioGRID) [PMID 34732716]; DSC3 (BioGRID) [PMID 34732716]; DSG3 (BioGRID) [PMID 34732716]; DSP (BioGRID) [PMID 21280222]; DTX2P1-UPK3BP1-PMS2P11 (BioGRID) [PMID 34732716]; DUSP14 (BioGRID) [PMID 34732716]; EBNA1BP2 (IntAct/BioGRID) [PMID 35140242]; ECM1 (BioGRID) [PMID 34732716]; EEF1B2 (BioGRID) [PMID 34732716]; EEF1G (BioGRID) [PMID 34732716]; EEF2 (BioGRID) [PMID 21280222, 34732716]; EFCAB7 (BioGRID) [PMID 34732716]; EFHD2 (BioGRID) [PMID 21280222]; EGFR (BioGRID) [PMID 31823521]; EHD4 (BioGRID) [PMID 34732716]; EHMT1 (IntAct/BioGRID) [PMID 35140242].
SOX2 interacts with EHMT2 (IntAct/BioGRID) [PMID 23667531, 35140242]; EIF2AK2 (BioGRID) [PMID 34732716]; EIF2B4 (BioGRID) [PMID 34732716]; EIF3F (BioGRID) [PMID 34732716]; EIF3L (BioGRID) [PMID 34732716]; EIF4A1 (BioGRID) [PMID 21280222, 34732716]; EIF4A3 (BioGRID) [PMID 34732716]; EIF4E1B (BioGRID) [PMID 34732716]; EIF4G3 (BioGRID) [PMID 34732716]; EIF5B (BioGRID) [PMID 34732716]; EIF6 (IntAct/BioGRID) [PMID 34732716, 35140242]; ELF2 (BioGRID) [PMID 28794006]; ELOA (BioGRID) [PMID 34732716]; ELOVL1 (BioGRID) [PMID 34732716]; EMD (IntAct/BioGRID) [PMID 35140242]; EMG1 (BioGRID) [PMID 34732716]; EML2 (BioGRID) [PMID 34732716]; ENDOD1 (BioGRID) [PMID 34732716]; ENO1 (BioGRID) [PMID 34732716]; ENOX2 (IntAct/BioGRID) [PMID 23667531]; ENPP4 (IntAct/BioGRID) [PMID 26186194, 28514442]; EP300 (IntAct/BioGRID) [PMID 28794006, 35140242]; EP400 (IntAct/BioGRID) [PMID 23667531, 28794006]; EPHA7 (BioGRID) [PMID 34732716]; EPM2AIP1 (BioGRID) [PMID 34732716].
SOX2 interacts with EPRS1 (BioGRID) [PMID 34732716]; EPS8 (IntAct/BioGRID) [PMID 23667531]; EPS8L1 (BioGRID) [PMID 34732716]; ERAL1 (BioGRID) [PMID 34732716]; ESYT2 (BioGRID) [PMID 34732716]; ETV3 (IntAct/BioGRID) [PMID 23667531]; ETV6 (IntAct/BioGRID) [PMID 23667531]; EVPL (BioGRID) [PMID 34732716]; EWSR1 (BioGRID) [PMID 21280222]; EXD2 (BioGRID) [PMID 34732716]; EXOSC10 (BioGRID) [PMID 34732716]; EXOSC5 (BioGRID) [PMID 34732716]; EXOSC6 (BioGRID) [PMID 34732716]; EXOSC7 (BioGRID) [PMID 34732716]; EXOSC9 (BioGRID) [PMID 34732716]; EZR (BioGRID) [PMID 34732716]; FABP5 (BioGRID) [PMID 34732716]; FADS2 (BioGRID) [PMID 34732716]; FAHD2A (IntAct/BioGRID) [PMID 26186194, 28514442, 33961781]; FAM120A (BioGRID) [PMID 21280222]; FAM98A (BioGRID) [PMID 21280222, 34732716]; FARSA (BioGRID) [PMID 21280222, 34732716]; FASTK (BioGRID) [PMID 34732716]; FBL (BioGRID) [PMID 34732716]; FBRS (IntAct/BioGRID) [PMID 35140242].
SOX2 interacts with FEN1 (BioGRID) [PMID 34732716]; FERMT2 (IntAct/BioGRID) [PMID 23667531]; FGA (BioGRID) [PMID 34732716]; FGB (BioGRID) [PMID 34732716]; FGF4 (HPRD) [PMID 12923055]; FGG (BioGRID) [PMID 34732716]; FKBP4 (BioGRID) [PMID 34732716]; FLAD1 (BioGRID) [PMID 34732716]; FLI1 (IntAct/BioGRID) [PMID 35140242]; FLII (BioGRID) [PMID 21280222]; FLNA (BioGRID) [PMID 21280222]; FLOT1 (IntAct/BioGRID) [PMID 35140242]; FOXC1 (IntAct/BioGRID) [PMID 23667531, 28794006, 35140242]; FOXK1 (IntAct/BioGRID) [PMID 28794006, 35140242]; FOXK2 (IntAct/BioGRID) [PMID 23667531, 35140242]; FOXP1 (IntAct/BioGRID) [PMID 35140242]; FOXP4 (IntAct/BioGRID) [PMID 23667531, 35140242]; FRAT2 (BioGRID) [PMID 34732716]; FRMD4A (BioGRID) [PMID 34732716]; FTSJ3 (IntAct/BioGRID) [PMID 35140242]; FUBP3 (BioGRID) [PMID 34732716]; FUS (BioGRID) [PMID 21280222]; FYN (BioGRID) [PMID 34732716]; FZR1 (BioGRID) [PMID 23972993]; G3BP1 (BioGRID) [PMID 21280222].
SOX2 interacts with G3BP2 (BioGRID) [PMID 21280222]; G6PD (BioGRID) [PMID 34732716]; GALC (BioGRID) [PMID 34732716]; GALE (BioGRID) [PMID 34732716]; GAPDHS (BioGRID) [PMID 34732716]; GARS1 (BioGRID) [PMID 34732716]; GAS2L3 (BioGRID) [PMID 34732716]; GATA4 (IntAct/BioGRID) [PMID 28794006, 35140242]; GATAD2A (IntAct/BioGRID) [PMID 21532573, 23667531]; GATAD2B (BioGRID) [PMID 21532573]; GBE1 (BioGRID) [PMID 34732716]; GCN1 (IntAct/BioGRID) [PMID 23667531, 34732716]; GDI1 (BioGRID) [PMID 34732716]; GDI2 (BioGRID) [PMID 34732716]; GFUS (BioGRID) [PMID 34732716]; GGH (BioGRID) [PMID 34732716]; GID8 (IntAct/BioGRID) [PMID 23667531]; GJA1 (BioGRID) [PMID 34732716]; GLI3 (IntAct/BioGRID) [PMID 23667531]; GLIPR1 (BioGRID) [PMID 34732716]; GLIS3 (IntAct/BioGRID) [PMID 23667531]; GLOD4 (BioGRID) [PMID 34732716]; GLRX (BioGRID) [PMID 34732716]; GLYR1 (IntAct/BioGRID) [PMID 35140242]; GNAI2 (BioGRID) [PMID 21280222].
SOX2 interacts with GNAI3 (BioGRID) [PMID 34732716]; GNAZ (BioGRID) [PMID 34732716]; GNL3 (IntAct/BioGRID) [PMID 34732716, 35140242]; GNPTAB (BioGRID) [PMID 34732716]; GPC4 (IntAct/BioGRID) [PMID 23667531]; GPI (BioGRID) [PMID 34732716]; GPN1 (IntAct/BioGRID) [PMID 23667531]; GPS1 (BioGRID) [PMID 30442713]; GPS2 (IntAct/BioGRID) [PMID 35140242]; GRSF1 (BioGRID) [PMID 34732716]; GSE1 (IntAct/BioGRID) [PMID 28794006, 35140242]; GSTP1 (BioGRID) [PMID 34732716]; GTF2I (BioGRID) [PMID 28794006]; GTF3C1 (BioGRID) [PMID 34732716]; GTF3C5 (BioGRID) [PMID 34732716]; GTPBP4 (IntAct/BioGRID) [PMID 34732716, 35140242]; H1-10 (BioGRID) [PMID 34732716]; H2AC7 (BioGRID) [PMID 34732716]; HADHA (IntAct/BioGRID) [PMID 35140242]; HAL (BioGRID) [PMID 34732716]; HARS1 (BioGRID) [PMID 34732716]; HAX1 (IntAct) [PMID 34591642]; HBA1 (BioGRID) [PMID 34732716]; HBA2 (BioGRID) [PMID 34732716]; HDAC1 (BioGRID) [PMID 21532573, 30442713, 34732716].
SOX2 interacts with HDAC2 (BioGRID) [PMID 21532573]; HDAC3 (IntAct/BioGRID) [PMID 21532573, 23667531, 35140242]; HEATR1 (BioGRID) [PMID 34732716]; HELZ (BioGRID) [PMID 34732716]; HELZ2 (BioGRID) [PMID 34732716]; HIBCH (IntAct/BioGRID) [PMID 28514442, 33961781]; HIP1R (BioGRID) [PMID 34732716]; HIVEP1 (IntAct/BioGRID) [PMID 35140242]; HJURP (BioGRID) [PMID 34732716]; HK1 (BioGRID) [PMID 34732716]; HMG20A (IntAct/BioGRID) [PMID 35140242]; HMOX1 (BioGRID) [PMID 34732716]; HNF1B (BioGRID) [PMID 35140242]; HNRNPA0 (BioGRID) [PMID 34732716]; HNRNPA2B1 (BioGRID) [PMID 21280222]; HNRNPA3 (BioGRID) [PMID 21280222, 34732716]; HNRNPC (BioGRID) [PMID 21280222]; HNRNPF (BioGRID) [PMID 34732716]; HNRNPH2 (BioGRID) [PMID 34732716]; HNRNPK (BioGRID) [PMID 21280222, 34732716]; HNRNPL (BioGRID) [PMID 21280222, 34732716]; HNRNPM (BioGRID) [PMID 21280222, 35158098]; HNRNPR (BioGRID) [PMID 21280222]; HNRNPU (BioGRID) [PMID 21280222]; HNRNPUL2 (BioGRID) [PMID 34732716].
SOX2 interacts with HOMEZ (IntAct/BioGRID) [PMID 35140242]; HOXA5 (IntAct/BioGRID) [PMID 21532573, 35140242]; HOXB9 (IntAct/BioGRID) [PMID 35140242]; HPRT1 (BioGRID) [PMID 34732716]; HPX (BioGRID) [PMID 34732716]; HSD17B10 (IntAct/BioGRID) [PMID 23667531]; HSD17B12 (BioGRID) [PMID 34732716]; HSP90AA1 (BioGRID) [PMID 21280222]; HSP90AB1 (BioGRID) [PMID 21280222]; HSP90AB2P (BioGRID) [PMID 34732716]; HSP90AB3P (BioGRID) [PMID 34732716]; HSPA9 (BioGRID) [PMID 21280222]; HSPB1 (IntAct/BioGRID) [PMID 23667531]; HSPD1 (BioGRID) [PMID 21280222, 34732716]; HSPE1 (IntAct/BioGRID) [PMID 35140242]; IDE (IntAct/BioGRID) [PMID 34591642, 34732716]; IDH1 (BioGRID) [PMID 34732716]; IGF2BP1 (IntAct/BioGRID) [PMID 35140242]; IGF2BP2 (BioGRID) [PMID 21280222]; IGHM (BioGRID) [PMID 34732716]; IL1RN (BioGRID) [PMID 34732716]; IL36G (BioGRID) [PMID 34732716]; ILF2 (IntAct/BioGRID) [PMID 21280222, 35140242]; ILF3 (BioGRID) [PMID 21280222]; ILK (IntAct/BioGRID) [PMID 23667531].
SOX2 interacts with IMP3 (BioGRID) [PMID 34732716]; IMPA2 (BioGRID) [PMID 34732716]; IMPDH2 (IntAct/BioGRID) [PMID 23667531]; ING1 (IntAct/BioGRID) [PMID 35140242]; INTS1 (IntAct/BioGRID) [PMID 23667531]; INTS11 (IntAct/BioGRID) [PMID 23667531]; INTS14 (IntAct/BioGRID) [PMID 23667531]; INTS2 (IntAct/BioGRID) [PMID 23667531]; INTS3 (IntAct/BioGRID) [PMID 23667531]; INTS7 (IntAct/BioGRID) [PMID 23667531]; INTS9 (IntAct/BioGRID) [PMID 23667531]; IPO4 (IntAct/BioGRID) [PMID 23667531]; IPO5 (IntAct/BioGRID) [PMID 23667531]; IPO7 (IntAct/BioGRID) [PMID 23667531]; IQCE (BioGRID) [PMID 34732716]; IQGAP1 (BioGRID) [PMID 34732716]; IQGAP3 (IntAct/BioGRID) [PMID 23667531]; IRF2BP1 (IntAct/BioGRID) [PMID 23667531]; IRF2BP2 (BioGRID) [PMID 28794006]; ISL2 (IntAct/BioGRID) [PMID 35140242]; ITCH (BioGRID) [PMID 34732716]; ITGB4 (BioGRID) [PMID 34732716]; ITIH1 (BioGRID) [PMID 34732716]; ITIH4 (BioGRID) [PMID 34732716]; ITPR2 (BioGRID) [PMID 34732716].
SOX2 interacts with ITPRID2 (BioGRID) [PMID 34732716]; JAG1 (IntAct) [PMID 34591642]; JCHAIN (BioGRID) [PMID 34732716]; JMJD1C (BioGRID) [PMID 28794006]; JPH2 (BioGRID) [PMID 34732716]; JUN (BioGRID) [PMID 28794006]; JUND (IntAct/BioGRID) [PMID 23667531]; KARS1 (BioGRID) [PMID 34732716]; KCMF1 (IntAct/BioGRID) [PMID 23667531]; KCNH8 (BioGRID) [PMID 34732716]; KCTD1 (BioGRID) [PMID 34732716]; KCTD15 (BioGRID) [PMID 34732716]; KCTD21 (BioGRID) [PMID 34732716]; KCTD5 (IntAct/BioGRID) [PMID 23667531]; KDM1A (BioGRID) [PMID 28794006, 30442713]; KDM2B (IntAct/BioGRID) [PMID 28794006, 35140242]; KDM6A (IntAct/DIP/BioGRID) [PMID 22801502, 28794006, 35140242]; KDM6B (IntAct/DIP) [PMID 22801502]; KHDRBS1 (BioGRID) [PMID 21280222, 34732716]; KIAA1217 (BioGRID) [PMID 34732716]; KIAA1671 (BioGRID) [PMID 34732716]; KIDINS220 (BioGRID) [PMID 34732716]; KIF14 (BioGRID) [PMID 34732716]; KIF23 (BioGRID) [PMID 21280222]; KIF2A (BioGRID) [PMID 34732716].
SOX2 interacts with KLF4 (DIP) [PMID 24048479]; KLHL22 (BioGRID) [PMID 34732716]; KMT2A (BioGRID) [PMID 30089852]; KMT2C (IntAct/BioGRID) [PMID 35140242]; KMT2D (IntAct/BioGRID) [PMID 28794006, 35140242]; KNL1 (IntAct/BioGRID) [PMID 23667531]; KNSTRN (BioGRID) [PMID 34732716]; KPNA2 (IntAct) [PMID 25702638]; KPNA4 (IntAct/BioGRID) [PMID 23667531]; KRI1 (IntAct/BioGRID) [PMID 35140242]; KRR1 (IntAct/BioGRID) [PMID 34732716, 35140242]; KRT13 (BioGRID) [PMID 34732716]; KRT5 (BioGRID) [PMID 34732716]; KRT8 (BioGRID) [PMID 34732716]; KSR2 (BioGRID) [PMID 34732716]; L1TD1 (IntAct) [PMID 25702638]; L3MBTL3 (BioGRID) [PMID 30442713]; LACTB (BioGRID) [PMID 21280222]; LAMA3 (BioGRID) [PMID 34732716]; LAMP2 (BioGRID) [PMID 29556337]; LARP1 (IntAct/BioGRID) [PMID 23667531]; LARP7 (BioGRID) [PMID 34732716]; LARS1 (BioGRID) [PMID 34732716]; LAS1L (IntAct/BioGRID) [PMID 23667531]; LBP (BioGRID) [PMID 34732716].
SOX2 interacts with LCP1 (BioGRID) [PMID 34732716]; LDB1 (IntAct/BioGRID) [PMID 35140242]; LDHA (BioGRID) [PMID 34732716]; LDHB (BioGRID) [PMID 34732716]; LEMD2 (BioGRID) [PMID 34732716]; LEO1 (IntAct/BioGRID) [PMID 23667531]; LGALS1 (BioGRID) [PMID 21280222]; LGALS3BP (IntAct/BioGRID) [PMID 23667531]; LGALSL (BioGRID) [PMID 34732716]; LHX9 (BioGRID) [PMID 34732716]; LIG3 (BioGRID) [PMID 34732716]; LIMA1 (BioGRID) [PMID 21280222]; LIN28A (IntAct) [PMID 25702638, 34816099]; LIN54 (IntAct/BioGRID) [PMID 28794006, 35140242]; LIN9 (IntAct/BioGRID) [PMID 35140242]; LMNB1 (BioGRID) [PMID 34732716]; LMNB2 (BioGRID) [PMID 34732716]; LONP1 (IntAct/BioGRID) [PMID 23667531]; LOX (IntAct/BioGRID) [PMID 23667531]; LOXL1 (BioGRID) [PMID 34732716]; LRRC17 (BioGRID) [PMID 34732716]; LSAMP (BioGRID) [PMID 34732716]; LSM12 (BioGRID) [PMID 34732716]; LSM14A (BioGRID) [PMID 34732716]; LSM14B (BioGRID) [PMID 34732716].
SOX2 interacts with LSM2 (IntAct/BioGRID) [PMID 23667531]; LSM3 (IntAct/BioGRID) [PMID 23667531]; LSM4 (BioGRID) [PMID 28794006]; LSM6 (IntAct/BioGRID) [PMID 23667531]; LSM8 (BioGRID) [PMID 23667531]; LTV1 (BioGRID) [PMID 34732716]; LUM (BioGRID) [PMID 34732716]; LUZP1 (BioGRID) [PMID 21280222]; LYAR (BioGRID) [PMID 34732716]; LZTS1 (BioGRID) [PMID 34732716]; LZTS2 (BioGRID) [PMID 34732716]; MAB21L4 (BioGRID) [PMID 34732716]; MACF1 (IntAct/BioGRID) [PMID 23667531]; MACO1 (BioGRID) [PMID 34732716]; MACROH2A1 (BioGRID) [PMID 21280222]; MAEA (IntAct/BioGRID) [PMID 23667531]; MAGEC1 (IntAct/BioGRID) [PMID 23667531]; MAGEC2 (IntAct/BioGRID) [PMID 23667531]; MAGED1 (BioGRID) [PMID 34732716]; MAGED2 (IntAct/BioGRID) [PMID 23667531]; MAML1 (IntAct/BioGRID) [PMID 35140242]; MAP1A (BioGRID) [PMID 34732716]; MAP1B (BioGRID) [PMID 21280222]; MAP3K13 (BioGRID) [PMID 34732716]; MAPK3 (BioGRID) [PMID 29556337].
SOX2 interacts with MARF1 (BioGRID) [PMID 34732716]; MARK1 (BioGRID) [PMID 34732716]; MARK2 (BioGRID) [PMID 34732716]; MARK3 (BioGRID) [PMID 34732716]; MAST2 (BioGRID) [PMID 34732716]; MATR3 (BioGRID) [PMID 21280222]; MBD2 (IntAct/BioGRID) [PMID 23667531]; MBD3 (IntAct/DIP/BioGRID) [PMID 21532573, 24048479]; MDH1 (BioGRID) [PMID 34732716]; MDH2 (BioGRID) [PMID 34732716]; MDN1 (IntAct/BioGRID) [PMID 23667531]; MECOM (IntAct/BioGRID) [PMID 23667531]; MECP2 (BioGRID) [PMID 20368621]; MED1 (BioGRID) [PMID 28794006]; MED13L (BioGRID) [PMID 34732716]; MED22 (IntAct/BioGRID) [PMID 23667531]; MEF2A (IntAct/BioGRID) [PMID 34732716, 35140242]; MEF2C (BioGRID) [PMID 34732716]; MEF2D (IntAct/BioGRID) [PMID 35140242]; MEIS2 (IntAct/BioGRID) [PMID 23667531]; MEPCE (IntAct/BioGRID) [PMID 23667531]; MEST (BioGRID) [PMID 34732716]; MEX3C (BioGRID) [PMID 34732716]; MEX3D (BioGRID) [PMID 34732716]; MFAP1 (IntAct/BioGRID) [PMID 23667531].
SOX2 interacts with MFAP4 (BioGRID) [PMID 34732716]; MFGE8 (BioGRID) [PMID 34732716]; MIDEAS (IntAct/BioGRID) [PMID 28794006, 35140242]; MIER1 (IntAct/BioGRID) [PMID 23667531, 35140242]; MITD1 (BioGRID) [PMID 34732716]; MITF (IntAct/BioGRID) [PMID 35140242]; MKI67 (IntAct) [PMID 34591642]; MKLN1 (IntAct/BioGRID) [PMID 23667531]; MLF2 (IntAct/BioGRID) [PMID 23667531]; MLLT1 (BioGRID) [PMID 34732716]; MMS19 (IntAct/BioGRID) [PMID 23667531]; MNX1 (IntAct/BioGRID) [PMID 35140242]; MOGS (BioGRID) [PMID 34732716]; MRPL1 (IntAct/BioGRID) [PMID 23667531]; MRPL11 (IntAct/BioGRID) [PMID 34732716, 35140242]; MRPL12 (IntAct/BioGRID) [PMID 23667531]; MRPL15 (BioGRID) [PMID 23667531, 34732716]; MRPL19 (IntAct/BioGRID) [PMID 23667531, 34732716]; MRPL2 (BioGRID) [PMID 34732716]; MRPL23 (BioGRID) [PMID 34732716]; MRPL24 (BioGRID) [PMID 34732716]; MRPL28 (BioGRID) [PMID 34732716]; MRPL39 (IntAct/BioGRID) [PMID 23667531]; MRPL4 (IntAct/BioGRID) [PMID 23667531, 34732716]; MRPL41 (IntAct/BioGRID) [PMID 23667531, 34732716].
SOX2 interacts with MRPL49 (BioGRID) [PMID 34732716]; MRPL54 (BioGRID) [PMID 34732716]; MRPL9 (IntAct/BioGRID) [PMID 23667531, 34732716]; MRPS12 (IntAct/BioGRID) [PMID 35140242]; MRPS16 (BioGRID) [PMID 34732716]; MRPS18B (IntAct/BioGRID) [PMID 34732716, 35140242]; MRPS2 (BioGRID) [PMID 34732716]; MRPS22 (IntAct/BioGRID) [PMID 23667531, 34732716, 35140242]; MRPS23 (IntAct/BioGRID) [PMID 34732716, 35140242]; MRPS26 (IntAct/BioGRID) [PMID 23667531, 34732716, 35140242]; MRPS27 (IntAct/BioGRID) [PMID 34732716, 35140242]; MRPS28 (IntAct/BioGRID) [PMID 23667531, 34732716]; MRPS31 (IntAct/BioGRID) [PMID 35140242]; MRPS34 (IntAct/BioGRID) [PMID 34732716, 35140242]; MRPS35 (BioGRID) [PMID 23667531]; MRPS5 (IntAct/BioGRID) [PMID 35140242]; MRPS7 (BioGRID) [PMID 34732716]; MRPS9 (IntAct/BioGRID) [PMID 23667531, 34732716, 35140242]; MRTO4 (IntAct/BioGRID) [PMID 35140242]; MSANTD4 (BioGRID) [PMID 34732716]; MSI2 (IntAct/BioGRID) [PMID 23667531]; MSL1 (IntAct/BioGRID) [PMID 23667531]; MSL3 (IntAct/BioGRID) [PMID 23667531]; MSMO1 (BioGRID) [PMID 34732716]; MSN (BioGRID) [PMID 34732716].